Organism: Mus musculus
Source: RegNetwork

Targets (7):
Arhgef1, Cited4, Dmrtc2, Eed, Ell, Tcf3, Zfp275

Regulator: Ivns1abp (influenza virus NS1A binding protein)
